Gene list: GOMF_GAMMA_TUBULIN_BINDING
Species: Mus musculus
Database: MSigDB 2026.2.Mm, GO molecular function
Description: gamma-tubulin binding
Exact source: GO:0043015

Members (34):
- Rab11fip5 (RAB11 family interacting protein 5 (class I))
- Dixdc1 (DIX domain containing 1)
- Brsk1 (BR serine/threonine kinase 1)
- Arhgef7 (Rho guanine nucleotide exchange factor)
- Git1 (GIT ArfGAP 1)
- Tubgcp4 (tubulin, gamma complex component 4)
- Cep57 (centrosomal protein 57)
- Pde4b (phosphodiesterase 4B, cAMP specific)
- Bloc1s2 (biogenesis of lysosomal organelles complex-1, subunit 2)
- Ddx3x (DEAD box helicase 3, X-linked)
- Fez1 (fasciculation and elongation protein zeta 1)
- Racgap1 (Rac GTPase-activating protein 1)
- Cep57l1 (centrosomal protein 57-like 1)
- Cpap (centrosome assembly and centriole elongation protein)
- Cimap3 (ciliary microtubule associated protein 3)
- Mark4 (MAP/microtubule affinity regulating kinase 4)
- Cep70 (centrosomal protein 70)
- Nedd1 (neural precursor cell expressed, developmentally down-regulated gene 1)
- Tubgcp2 (tubulin, gamma complex component 2)
- Pak1 (p21 (RAC1) activated kinase 1)
- Nme1 (NME/NM23 nucleoside diphosphate kinase 1)
- Ndrg1 (N-myc downstream regulated gene 1)
- Cdk5rap2 (CDK5 regulatory subunit associated protein 2)
- Spatc1 (spermatogenesis and centriole associated 1)
- Washc1 (WASH complex subunit 1)
- Ofd1 (OFD1, centriole and centriolar satellite protein)
- B9d2 (B9 protein domain 2)
- Tubgcp5 (tubulin, gamma complex component 5)
- Tubgcp6 (tubulin, gamma complex component 6)
- Rad51d (RAD51 paralog D)
- Brca2 (breast cancer 2, early onset)
- Ndn (necdin, MAGE family member)
- Tubgcp3 (tubulin, gamma complex component 3)
- Lyn (Lyn proto-oncogene, Src family tyrosine kinase)
